GO term: translation initiation factor activity
Species: Aspergillus nidulans FGSC A4
Database: Gene Ontology annotations
Description: Functions in the initiation of ribosome-mediated translation of mRNA into a polypeptide.
Identifier: GO:0003743
Parent terms: is a translation factor activity
Aspect: molecular function
Evidence codes: IBA biological aspect of ancestor; IEA electronic annotation; ISA sequence alignment

Genes annotated directly (4):
- ANIA_04038 (translation initiation factor eIF5B): enables, IBA; ISA PMID:18414002
- ANIA_00978 (translation initiation factor eIF2B subunit gamma): enables, IBA
- ANIA_06060 (putative eukaryotic translation initiation factor subunit eIF-4F): enables, IBA
- ANIA_10175 (translation machinery-associated protein 20): enables, IBA

Genes annotated directly: enables, IEA (7):
tif35, ANIA_10139, tif1, tif6, tma22, ANIA_00105, ded1

Genes annotated directly: enables, IBA; IEA (17):
- ANIA_06067 (translation initiation factor eIF5)
- ANIA_10535 (translation initiation factor 2)
- ANIA_02775 (translation initiation factor 2A)
- ANIA_06864 (translation initiation factor eIF2B subunit delta)
- ANIA_01083 (putative translation initiation factor IF3)
- ANIA_04742 (translation initiation factor eIF1)
- ANIA_08712 (translation initiation complex factor eIF1A)
- ANIA_03411 (eukaryotic translation initiation factor 4E)
- ANIA_02992 (translation initiation factor eIF2 subunit beta)
- ANIA_01080 (eukaryotic translation initiation factor 4E)
- tif34 (translation initiation factor eIF3 subunit i)
- ANIA_01344 (translation initiation factor eIF2B subunit beta)
- ANIA_03156 (translation initiation factor eIF2 subunit alpha)
- ANIA_10459 (translation initiation factor eIF2B catalytic subunit epsilon)
- ANIA_04470 (translation initiation factor eIF2 subunit gamma)
- ANIA_08191 (eukaryotic translation initiation factor 4E)
- hcr1

Genes annotated directly: contributes to, IBA | enables, IEA (11):
AN1270 AN3055 AN4259 AN5954 AN7540 ANIA_00167 ANIA_10182 int6 nip1 prt1 tif32
